# altered extracellular signal-regulated Raf/Mek/Erk signaling pathway

Organism: Rattus norvegicus
Source: Rat Genome Database Pathway Ontology annotations
Evidence codes: ISO sequence orthology; TAS traceable author statement

A Raf/Mek/Erk signaling pathway that deviates from what its normal course should be. Aberrant Raf/Mek/Erk signaling has been implicated in many types of cancer.

Genes annotated directly (4):
- Map2k1 (mitogen activated protein kinase kinase 1): ISO PMID:20951313; ISO PMID:21277552
- Raf1 (Raf-1 proto-oncogene, serine/threonine kinase): ISO PMID:17126425
- Kras (KRAS proto-oncogene, GTPase): TAS PMID:16112461; ISO PMID:18772397; ISO PMID:19078924; 2 more
- Braf (B-Raf proto-oncogene, serine/threonine kinase): ISO PMID:17126425; ISO PMID:18098337; ISO PMID:20951313; 1 more

Identifier: PW:0000602
Parent terms: is a the extracellular signal-regulated Raf/Mek/Erk signaling pathway; is a altered mitogen activated protein kinase pathway
